# RNA catabolic process (GO:0006401)

Organism: Drosophila melanogaster
Source: FlyEnrichr library GO Biological Process 2018
Set type: genes annotated to a Gene Ontology biological process

Genes (26):
- AGO1 (Argonaute-1)
- CG13690 (uncharacterized protein)
- Dis3 (Dis3)
- Dis3l2 (Dis3 like 3'-5' exoribonuclease 2)
- Edc3 (Enhancer of decapping 3)
- Fen1 (Flap endonuclease 1)
- Ge-1 (Ge-1)
- gw (gawky)
- Ire1 (Inositol-requiring enzyme-1)
- Mtr4 (Mtr4 helicase)
- Not1 (Not1)
- Not10 (CCR4-NOT transcription complex subunit 10)
- Not11 (CCR4-NOT transcription complex subunit 11)
- Not3 (CCR4-NOT transcription complex subunit 3)
- PNPase (Polynucleotide phosphorylase)
- Pop2 (Pop2)
- Rai1 (Rat1 Interacting Protein 1)
- Rcd-1 (Required for cell differentiation 1)
- Rga (Regena)
- RNaseX25 (Ribonuclease X25)
- rnh1 (ribonuclease H1)
- Suv3 (Suv3 helicase)
- tst (twister)
- Tudor-SN (Tudor staphylococcal nuclease)
- twin (twin)
- Zpr1 (Zpr1)
